Organism: Mus musculus
Source: Enrichr library WikiPathways 2016
Set type: genes taking part in a curated pathway
Resource: http://www.wikipathways.org/index.php/Download_Pathways

Genes (22):
Alox5, Cat, Fads2, Gpx1, Gpx2, Gpx3, Gpx4, Gpx6, Gsr, Kmo, Msrb1, Mthfr, Mtr, Pnpo, Ptgds, Ptges, Ptgis, Selenok, Selenow, Xdh, Txnrd1, Txnrd2

Set: Folic Acid Network Mus musculus WP1273
